GO term: detection of mechanical stimulus involved in sensory perception
Species: Gallus gallus
Database: Gene Ontology annotations
Description: The series of events in which a mechanical stimulus is received and converted into a molecular signal as part of sensory perception.
Identifier: GO:0050974
Synonyms: sensory detection of mechanical stimulus; sensory detection of mechanical stimulus during sensory perception; sensory perception, sensory detection of mechanical stimulus; sensory perception, sensory transduction of mechanical stimulus; sensory transduction of mechanical stimulus; sensory transduction of mechanical stimulus during sensory perception
Parent terms: is a detection of stimulus involved in sensory perception; is a detection of mechanical stimulus; part of sensory perception of mechanical stimulus
Child terms with annotated genes: detection of mechanical stimulus involved in sensory perception of sound (7); detection of mechanical stimulus involved in sensory perception of pain (2); detection of mechanical stimulus involved in sensory perception of touch (2)
Aspect: biological process
Evidence codes: IBA biological aspect of ancestor; IEA electronic annotation

Genes annotated directly (3):
- LHFPL5 (LHFPL tetraspan subfamily member 5): involved in, IBA
- LOC395944 (voltage-gated sodium channel SNS): involved in, IEA
- TRPA1 (transient receptor potential cation channel subfamily A member 1): involved in, IEA

Further genes annotated to more specific terms (10):
TMEM120A, TMC2, KIT, KCNQ1, TMEM87B, WHRN, CHRNA10, TMC1, PTPRQ, KCNA1
